Organism: Caenorhabditis elegans
Source: WormEnrichr library Coexpression Predicted GO Biological Process 2018
Set type: genes predicted for the term from their co-expression with genes already linked to it

Genes (131):
aagr-1, aagr-2, aat-6, abce-1, abcf-3, abhd-3.1, abhd-3.2, AC3.5, acox-1.4, acs-1, amt-4, anp-1, app-1, apy-1, asp-2, asp-3, asp-5, atad-3, B0303.11, bas-1, bcat-1, bckd-1B, bre-3, C01B10.3, C31H5.6,
catp-7, cept-1, cogc-5, coq-1, coq-8, cox-15, cpr-4, cra-1, csq-1, ctsa-1.1, ctsa-3.1, cyp-33C9, cyp-34A8, ddl-3, dhod-1, dyci-1, ech-5, ech-7, eelo-2, eif-2A, elo-1, elo-2, elo-5, elo-6, erfa-3,
erm-1, F32H5.1, F35C8.5, F44E7.4, F56F10.1, fars-1, fat-1, fat-2, fat-4, fat-6, fce-1, fecl-1, fum-1, gba-1, gba-4, gcp-2.1, gcy-12, glna-1, gmps-1, gsy-1, gta-1, haao-1, hmt-1, iars-2, ipla-1,
itr-1, K12H4.7, kars-1, kat-1, klf-1, ldp-1, let-754, letm-1, lipl-5, ltah-1.2, mars-1, men-1, mppb-1, mrps-15, nars-1, nduf-9, nmrk-1, nspg-6, nuo-4, nuo-5, oatr-1, pah-1, pas-4, pas-7, pcp-1,
pcp-2, pcp-3, pgm-1, pgp-3, pmt-1, pmt-2, ppgn-1, pph-5, prdh-1, rhr-1, rpn-5, sec-23, skih-2, smp-2, sod-2, spl-1, sptl-1, strt-10, T02G5.7, T22D1.3, T25B9.9, tars-1, tnt-2, tpi-1, tufm-2,
unc-27, vha-6, wars-1, Y32F6A.4, Y50D4B.4, Y7A5A.1

Gene set: aspartate family amino acid catabolic process (GO:0009068)
